parathyroid hormone receptor activity
Bos taurus, Gene Ontology annotations

Combining with parathyroid hormone to initiate a change in cell activity.

Identifier: GO:0004991
Parent terms: is a G protein-coupled receptor activity
Aspect: molecular function
Evidence codes: IBA biological aspect of ancestor; IEA electronic annotation; ISS sequence or structural similarity

Genes annotated directly (2):
- PTH2R (parathyroid hormone 2 receptor): enables, IBA
- PTH1R (parathyroid hormone 1 receptor): enables, IEA; ISS; IBA
